Organism: Homo sapiens
Source: Harmonizome dataset HMDB Metabolites of Enzymes
Set type: metabolite
Association: protein-metabolite associations by manual literature curation
Measurement: association by literature curation

Genes (34):
- CEL (carboxyl ester lipase)
- DGAT2 (diacylglycerol O-acyltransferase 2)
- APOA4 (apolipoprotein A4)
- APOA1 (apolipoprotein A1)
- MOGAT1 (monoacylglycerol O-acyltransferase 1)
- MGLL (monoglyceride lipase)
- CD36 (CD36 molecule (CD36 blood group))
- LIPC (lipase C, hepatic type)
- DGAT1 (diacylglycerol O-acyltransferase 1)
- CPT1A (carnitine palmitoyltransferase 1A)
- CES1 (carboxylesterase 1)
- SLC27A1 (solute carrier family 27 member 1)
- LIPA (lipase A, lysosomal acid type)
- LIPE (lipase E, hormone sensitive type)
- P4HB (prolyl 4-hydroxylase subunit beta)
- PNLIPRP2 (pancreatic lipase related protein 2 (gene/pseudogene))
- PNLIP (pancreatic lipase)
- CPT1B (carnitine palmitoyltransferase 1B)
- LIPF (lipase F, gastric type)
- APOC3 (apolipoprotein C3)
- MOGAT2 (monoacylglycerol O-acyltransferase 2)
- MOGAT3 (monoacylglycerol O-acyltransferase 3)
- APOA5 (apolipoprotein A5)
- APOB (apolipoprotein B)
- PNLIPRP1 (pancreatic lipase related protein 1)
- LPL (lipoprotein lipase)
- LIPG (lipase G, endothelial type)
- PNPLA3 (patatin like domain 3, 1-acylglycerol-3-phosphate O-acyltransferase)
- CPT2 (carnitine palmitoyltransferase 2)
- APOE (apolipoprotein E)
- PNPLA4 (patatin like domain 4, phospholipase and triacylglycerol lipase)
- MTTP (microsomal triglyceride transfer protein)
- CETP (cholesteryl ester transfer protein)
- PLB1 (phospholipase B1)

Gene set: TG(22:0/22:5(7Z,10Z,13Z,16Z,19Z)/22:5(7Z,10Z,13Z,16Z,19Z))
Link: http://www.hmdb.ca/metabolites/HMDB46953
